Organism: Homo sapiens
Source: DISEASES (Jensen lab), knowledge channel; confidence from 1 to 5

Genes annotated directly: confidence 4, UniProtKB-KW (99):
ABHD12 ABHD5 AGK AGPS ARL2 BFSP1 BFSP2 CHMP4B CLPB COL11A1 COL2A1 COPB1 CRYAA CRYAB CRYBA1 CRYBA2 CRYBA4 CRYBB1 CRYBB2 CRYBB3 CRYGB CRYGC CRYGD CRYGS CTDP1
CYP27A1 DKC1 DMPK DNMBP EBP EPG5 EPHA2 ERCC1 ERCC2 ERCC6 FAR1 FOXE3 FTL FYCO1 GALK1 GALT GCNT2 GFER GJA1 GJA3 GJA8 GLS GNPAT HMX1 HSF4
HYCC1 IARS2 INPP5K KCNA4 KCNJ13 LEMD2 LIM2 LOC102724652 LONP1 LSS MAF MED27 MIP MSMO1 MT-CYB MVK MYH9 NHS NOP10 NUP188 OCRL OPA3 PANK4 PEX7 PHYH
PIK3C2A PISD PITX3 PSMC3 RAB3GAP1 RAB3GAP2 RDH11 RECQL4 SIPA1L3 SIX6 SLC16A12 SLC2A1 SLC33A1 SMG8 SRD5A3 TDRD7 TKFC TRPM3 UNC45B VCAN VIM VPS4A VSX2 WFS1

Further genes annotated to more specific terms (17):
AGRN, APCS, APOE, APP, BCOR, CLU, CST3, GPC1, HSPG2, ITM2B, RAB18, SDC1, SDC2, SDC3, SERPINA3, SIL1, TBC1D20

Term: cataract
A lens disease characterized by clouding of the lens inside the eye which leads to a decrease in vision.
Identifier: DOID:83
Synonyms: cataracts; Lens Opacification; lens opacities; lens opacity; membranous cataract; membranous cataracts
Parent terms: is a monogenic disease; is a lens disease
Child terms with annotated genes: Vici syndrome (1); ITM2B-related cerebral amyloid angiopathy 2 (13); Marinesco-Sjogren syndrome (1); 3-methylglutaconic aciduria type 7 (1); hyperferritinemia-cataract syndrome (1); optic atrophy 3 (1); syndromic microphthalmia 2 (1); Martsolf Syndrome (4)
